GO term: F-actin monooxygenase activity
Species: Drosophila melanogaster
Database: Gene Ontology annotations
Description: Catalysis of the reaction: L-methionyl-[F-actin] + NADPH + O2 + H+ = L-methionyl-(R)-S-oxide-[F-actin] + NADP+ + H2O.
Identifier: GO:0120501
Parent terms: is a oxidoreductase activity, acting on paired donors, with incorporation or reduction of molecular oxygen, NAD(P)H as one donor, and incorporation of one atom of oxygen
Aspect: molecular function
Evidence codes: IDA direct assay; IEA electronic annotation; IMP mutant phenotype

Genes annotated directly (1):
- Mical (Molecule interacting with CasL): enables, IDA PMID:12110185; IMP PMID:20148037; IDA PMID:22116028; IEA
